DROXIDOPA
Homo sapiens, Probes & Drugs

Targets (4):
- BLM (BLM RecQ like helicase): biochemical pActivity 5.4
- FFP: biochemical pActivity 4.35
- LMNA (lamin A/C): biochemical pActivity 7.1
- TDP1 (tyrosyl-DNA phosphodiesterase 1): biochemical pActivity 7.4
